# NSC 44625

Organism: Homo sapiens
Source: Probes & Drugs

Targets (18):
- CA5B (carbonic anhydrase 5B): biochemical pActivity 5.18
- CA12 (carbonic anhydrase 12): biochemical pActivity 7.35
- CAN2: biochemical pActivity 6.01
- CA14 (carbonic anhydrase 14): biochemical pActivity 6.17
- MTCA2: biochemical pActivity 4.53
- 1272966: biochemical pActivity 5.36
- CA1 (carbonic anhydrase 1): biochemical pActivity 5.24
- CA4 (carbonic anhydrase 4): biochemical pActivity 5.32
- CA: biochemical pActivity 6.43; cellular pActivity 6.43
- CA9 (carbonic anhydrase 9): biochemical pActivity 7.62
- CYNT: biochemical pActivity 6.39
- CA15: biochemical pActivity 6.03
- CA2 (carbonic anhydrase 2): biochemical pActivity 7.2
- NCE103: biochemical pActivity 5.21
- MTCA1: biochemical pActivity 5.09
- CA7 (carbonic anhydrase 7): biochemical pActivity 7.0
- CA5A (carbonic anhydrase 5A): biochemical pActivity 5.03
- CA6 (carbonic anhydrase 6): biochemical pActivity 6.02
